Organism: Danio rerio
Source: Gene Ontology annotations
Aspect: molecular function
Evidence codes: IEA electronic annotation; ISS sequence or structural similarity

Genes annotated directly (2):
- osgep (O-sialoglycoprotein endopeptidase): enables, IEA
- osgepl1 (O-sialoglycoprotein endopeptidase-like 1): enables, IEA; ISS

GO term: tRNA N(6)-L-threonylcarbamoyladenine synthase activity
Catalysis of the reaction: L-threonylcarbamoyladenylate + adenine(37) in tRNA = AMP + N(6)-L-threonylcarbamoyladenine(37) in tRNA.
Identifier: GO:0061711
Synonyms: N(6)-L-threonylcarbamoyladenine synthase activity; t6A synthase activity
Parent terms: is a acyltransferase activity, transferring groups other than amino-acyl groups; is a catalytic activity, acting on a tRNA
